Transcription factor: SRY (sex determining region Y)
Species: Homo sapiens
Database: ChEA3 tissue library, colon
Content: genes co-expressed with the factor in samples of this tissue

Co-expressed genes (300):
CLDN6, DLK1, GRP, ASCL1, SCGB1A1, CER1, OLIG3, KRTAP1-3, AKAIN1, SOX21, CFC1, SLC26A9, OR12D2, NR0B1, KCNF1, OTX2, NNAT, CIMIP1, SHH, IGFBP2, CFC1B, SLC35D3, EFNB3, CAPSL, SEZ6L2,
CFAP126, ST8SIA3, AC104131.1, PRSS3P2, HILPDA, KIF1A, LCN15, LL22NC03-24A12.9, TAC1, PCDHA7, VWA5B2, DNALI1, NPPB, XXBAC-B444P24.10, C6orf118, COL2A1, CFAP90, CEL, INHA, ENO2, UBE2HP1, SALL4, PCDHB5, WSCD2, KCNK16,
CLIC6, TBL1Y, MAGEL2, UNC93A, PLAGL2, RAX, RSPH4A, LIN28B, RP11-671M22.4, SOAT2, INSM1, SOX2, PCDHA12, PFKFB4, PCDHB2, PCDHA14, SERPINA4, FOXJ1, RPL3P2, HOXB1, LAMB3, STX1A, RP11-359E7.3, NPC1L1, FAHD2P1,
PRSS44P, PPP1R2P4, MEX3A, RP11-568A7.1, PGBD5, REC8, NEUROG3, CDK5R2, GRIA2, IGFBP5, NR0B2, RP11-344E13.1, TUSC3, SALL2, LRRN1, CCDC8, BCL9, ARSFP1, CUL7, CAPN14, AC007325.2, IGF2BP1, SLIT1, IGSF3, ALDOA,
PRSS22, FLRT3, MSI1, PLEKHG4B, ARID3A, INS, SNRPN, POU3F4, MAGED4B, ARID3B, CIMAP3, TTC9, FOXP4, CFAP95, GPR37, TAC3, RP4-560B9.4, PRKCG, ADGRA1, PPFIA4, CLSTN3, MEIS3P2, ERP27, RCOR2, FZD10,
PRSS1, AMIGO2, FBN3, HPN, VAV2, FGF11, CALCA, PPP1R17, TEKT2, SST, WLS, FAM13A, GRIK3, GDF15, CRY1, ALPK3, DBX2, TOX3, TMEM9, BX842568.2, EPHX3, MARCHF11, SLCO4C1, KCNA1, XKR7,
TDRP, LRRC4, PLD3, PRODH, ERP29, FREM2, LGALS7, IGFBPL1, DLL3, DBX1, TTR, TMEM200C, KDM5B, IRX5, FBXO2, GATA5, TMPRSS13, RIMBP2, MAGED2, FKBP9P1, SOX1, TPPP3, INA, CD276, OTP,
SEZ6L, QPRT, PATZ1, FKBP10, BCAM, CELP, SBK1, ZNF395, DCAF12L1, SCG3, MAGED1, OBSL1, SLITRK2, SYNPR, PRR36, MAPK8IP1, MARCHF9, OR51H1, OBSCN, TRIM71, HNF1A, PSPHP1, TM9SF4, ARNT2, LHX9,
BEX1, RP13-1032I1.10, SPRING1, DRD2, NEUROG1, SV2A, TP53BP2, BAZ2A, CLDN18, TNFRSF19, RTL5, SORCS3, KIF5C, CACNG4, CRABP1, PNMA8A, MYOM3, CELSR1, LRRC10B, PTPRN, SLC6A8, IGDCC3, TMCC1, ITPKC, RP4-539M6.19,
PRKCSH, PCDHA11, NELL1, BNIP3, ZMYM3, UBD, CPE, MMP7, FADS2, INPP5F, PIANP, CTC-512J12.6, RP11-191H23.1, SYT4, MAGED4, NMRK2, LHX3, CDH20, CTNND2, SALL3, NEUROD4, VANGL2, NIPSNAP1, KRT17, ERICH4,
KIF3C, CCDC184, IL36G, HRH3, SLC39A1, SMARCD1, MTND5P10, CA9, TMEM151B, WDR45B, SNAP25, GDPD5, POFUT2, RP5-1187M17.10, VSTM2L, NECTIN2, OR52B4, KRT8P36, SLC2A1, PHC1, CERS4, HIC2, MAP3K9, ZFAND3, CYP2W1,
FBLL1, TCTN3, SMO, C1orf116, SMTNL2, SPSB4, P4HA1, GALNT2, GOLT1A, TBX22, PHYHIPL, PNCK, NACA, SHMT2, FNDC4, ECEL1, ATXN7L3B, F11R, RPL41, CRISPLD1, CDH3, IRX3, SOX4, GAPDH, HSP90B1
